Organism: Homo sapiens
Source: Enrichr library PFOCR Pathways 2023
Set type: genes read from a pathway figure of a published paper
Resource: https://pfocr.wikipathways.org/

Genes (9):
- HSD3B2 (hydroxy-delta-5-steroid dehydrogenase, 3 beta- and steroid delta-isomerase 2)
- CYP11A1 (cytochrome P450 family 11 subfamily A member 1)
- CYP11B1 (cytochrome P450 family 11 subfamily B member 1)
- CORT (cortistatin)
- CYP11B2 (cytochrome P450 family 11 subfamily B member 2)
- HSD3B1 (hydroxy-delta-5-steroid dehydrogenase, 3 beta- and steroid delta-isomerase 1)
- HSD17B3 (hydroxysteroid 17-beta dehydrogenase 3)
- CYP21A2 (cytochrome P450 family 21 subfamily A member 2)
- CYP21A1

Set: PMC4773560 F1
Study: PMC4773560
